# glycogen phosphorylase activity

Organism: Candida albicans SC5314
Source: Gene Ontology annotations
Aspect: molecular function
Evidence codes: IBA biological aspect of ancestor; IMP mutant phenotype; NAS non-traceable author statement

Catalysis of the reaction: glycogen + phosphate = maltodextrin + alpha-D-glucose 1-phosphate.

Genes annotated directly (1):
- GPH1 (glycogen phosphorylase): enables, NAS PMID:11737641; NAS PMID:14555484; IMP PMID:36840583; IBA

Identifier: GO:0008184
Parent terms: is a 1,4-alpha-oligoglucan phosphorylase activity
